Organism: Homo sapiens
Source: Harmonizome dataset JASPAR Predicted Human Transcription Factor Targets 2025
Set type: transcription factor
Association: target gene-transcription factor associations predicted using known transcription factor binding site motifs
Measurement: association by computational motif search

Genes (2500):
SLC39A13-AS1, H4C15, H3C7, POTEB3, FKBP6, ZNF428, TRIM74, TRIM50, HLA-DQB2, GLOD5, ZNF160, FAM25G, POTEG, OPN1MW3, PRR20E, CIC, GALP, ALPP, IDO1, UBE2QL1, ASMT, C1QTNF1, CRLF2, CD9, MED16,
SYT16, PEDS1, DCBLD1, SNAPIN, TCF7L2, SLC7A7, TPRX1, POTEI, ATOSB, ZNF714, TNFRSF17, RGL4, PPP1R2B, ALPG, POTEB, POTEF, RGPD1, RBM5, POTEC, CSNK2A2, SLC25A21, ADAM8, SNRPD2, DYNC1I2, ST20-MTHFS,
TKTL2, DDX18, AMN, IQCF3, CCDC197, RYBP, ABRAXAS2, COX18, GOLGA8G, CLDN4, ZKSCAN2, ZNF879, CYP11B2, PTPN1, LYG1, ALG10B, TMEM18, SLC39A13, SLC35A2, ATP1A4, TIRAP, FAIM, ECSCR, PDZD2, SLC19A1,
MRPL52, SLPI, CCDC9, MIURF, ARMC5, MPZ, C1QTNF9, AFF3, MYO7B, SLC3A1, SERPINA9, ZNF18, ELP5, RPL15, ARL8B, CDA, CLEC17A, MYL7, NPIPB15, ZNF197, MOGAT2, RPS24, SERPING1, SPATA45, THOC3,
PRX, SGTB, UBXN1, TEX51, DAG1, H2BC4, UPB1, AKAP17A, VN1R4, CDC45, DUS3L, NFAT5, ACTBL2, LYPD3, UCKL1, RBMY1D, MTFR1L, GPHB5, C1QC, PHGDH, KCNN4, TTC27, LRRC61, PLIN1, LGR6,
UNC50, COA5, PCDHB16, RPS6KB2, POMZP3, SEC11C, PGAM4, RGN, RNASEH2B, CIDEC, VRK1, GPD1L, CCDC187, TMC5, FZR1, HNF1A, OR5AL1, ALKBH8, NONO, PYROXD2, ACKR5, LARS1, FGFBP2, BCL11B, POLG2,
PATE1, TOX4, LGALS9, LGALS9C, POC1B-GALNT4, TPST2, HCAR1, TACC1, GPR162, PROM1, SHQ1, WNK1, FBXL2, STK11, METAP2, RAB25, ZNF761, RAB17, SRL, CSRP1, POLR2J3, KDM4A, ANXA8L1, ADGRB1, IPO7,
BTN3A3, PPME1, NWD1, SCAMP3, PPARGC1B, CCDC159, NUMA1, TSNAX, CLDN7, MTFR1, OR6J1, PNMA6F, AGK, ERVH48-1, PCLO, FAN1, DPEP2, SART1, STING1, WFDC8, RIC8B, PLEKHM3, NUP210L, SH2D1B, INF2,
GDA, PLEKHG4, ATP10A, FGD3, DENND1C, C8B, PRSS23, SRCAP, TSPO, FBF1, PGA4, AQP4, TRIM6-TRIM34, EPX, DDA1, AGBL4, ELAVL4, FAM186A, PTPN7, SUN1, WTIP, ERLN, DEFB119, NLRX1, C1QTNF5,
RIT2, KCNH8, EEF1AKMT1, PBX1, AADACL4, CTSW, IZUMO1, ATF7, KDSR-DT, EEF1AKMT2, RAB33B, GFRA2, TEX44, L3MBTL1, ACSM6, SLC61A1, MPG, OCA2, TOR1B, EFNA1, USP9Y, ETFRF1, OR2Z1, WSCD1, FBXO6,
NPY4R2, COASY, MRGPRX4, ACOT6, ITGA6, LRFN5, TMEM102, TANK, TGIF1, QTRT1, UQCRHL, LDHD, BSDC1, PGGT1B, ZNF789, KRTAP10-12, CCDC3, SEPTIN9, HPD, FAM124A, APBB2, LDAF1, ARHGAP9, CYP2A7, GSDMD,
SH3TC2, TMEM86A, POLR2L, PRR9, SLC6A4, OR52I2, ARMH2, PRPF8, ARID3A, PRR5L, CEP85L, EHD2, AKT2, GP9, NEURL3, PLSCR3, EPDR1, CATSPER3, NKX2-4, REXO2, COQ6, CD5, SDCCAG8, MPP2, YY2,
TARBP2, CTSA, ANXA10, CYP2A6, SS18L2, CD19, KCTD10, UBE3B, SLFN14, CHD6, KDM4C, ITIH6, HNRNPCL4, SLC17A1, SPDYE5, PLA2G12A, APOBEC1, UTS2R, VAMP7, MRPS16, DCAKD, ZNF843, PLGLB2, CYB5R1, TMTC3,
PRKAA1, MYOM1, ZNF587, ZNF212, PTGES2, ARMCX5-GPRASP2, OR6B3, KRT84, WDR73, OR10H5, MAU2, S100A12, CTU1, LIN37, SLC23A1, ZNF547, FAM227A, CBY1, NDUFAB1, TMEM213, ATG2B, PRPF4, CDC26, RAB19, LEO1,
RRM1, DAAM1, RDH10, AKR1E2, MED24, DNAJC5B, ZSWIM8, ELOC, KRTAP5-11, MBOAT4, FCGR2B, LILRA1, DDX47, ZNF337, USP21, PLEKHO2, NCF2, CD6, VIPAS39, CATSPER2, GLIS2, ASH1L, MSTO1, FKBP15, SLC31A1,
OR5M9, SCN3A, TTC9, DRICH1, HYLS1, WFDC10B, FERRY3, ASB17, H2AC11, APBB3, SLC35A4, CDK3, KRT37, RAB11FIP5, PGAP1, CYP3A7-CYP3A51P, HHAT, SIRT7, FAM180B, ATP6V1E1, TPGS1, ANXA1, ZNF628, ATP5MC1, RNASE7,
SFT2D2, TNFAIP2, ASB8, MACC1, COX10, MDM4, MEI1, SFTPA2, SHF, PDE11A, ALDH18A1, HOMER2, NANOS3, PLA2G2E, CXCR3, MAPK13, PFN2, TOGARAM2, RTL10, LYSMD1, NANOS1, TNFSF11, ZSCAN22, PPCS, ODF4,
SPDYE2B, SPDYE2, ZNF551, PDE4C, AHI1, MOGAT1, OR2T7, SPDYE1, CWC27, DYNC2LI1, USP35, UQCRC2, SEPSECS, LAMA2, ARTN, MOCOS, OR56A1, UBE2D4, URGCP, CALN1, VSIG2, FAM220A, SMIM10L3, MYEOV, PTGDS,
ACADM, KRTAP5-7, CRCT1, HOGA1, LSM2, RABGGTB, SGMS2, KLHL40, TNFRSF25, TM4SF5, MBTPS1, FHL5, MRTO4, ARLN, CTAG2, OR1D2, PCDHB9, IL17F, CSMD3, MAP3K19, GLT8D2, HCFC2, ZNF565, VDAC2, SURF6,
NCOR1, DTX3, SPRR5, IL13, RCAN1, ZSCAN5C, UXT, SIRPB1, PLAC8, PSMG3, BIRC5, NPIPA8, RBPJL, RHOBTB2, PCDHGB1, TMEM119, EDC3, C2CD3, TNNI3, CSK, RHOD, POLR3H, AHSA1, DRC7, NANOS2,
DNAJA1, APTX, PRMT1, DPRX, GEN1, CCDC169-SOHLH2, NSMCE2, WASHC5, TUBA4B, YJEFN3, DDX60L, PGA3, UBE2O, AANAT, HEATR4, RNASEH2A, GTPBP6, KDELR3, PRMT6, TMLHE, COX19, H2AC1, SCAI, RETN, AP1AR,
ZFP57, SMOX, CMSS1, FERMT3, ARHGEF39, CRHR2, MYBPC3, SHLD1, RNPEPL1, LARP4, CT45A1, OR14A16, QPCTL, CHRDL1, CNKSR1, ELOB, PFKFB4, DHODH, XCL2, CECR2, CT83, SDHD, TIMM8B, DDX53, SLC4A1AP,
MB21D2, IVD, PNMA5, PRAMEF17, AGBL5, PPIAL4E, AKR1C1, ZNF234, RGS18, CERS6, IQCB1, SPANXA2, SPEM2, DROSHA, PRAMEF20, ZNF417, ATP1B4, JADE2, MRAP, RASSF3, PGA5, CLSTN1, FCGRT, ZFPM2, PXMP4,
ABCA12, ZNF513, PTK6, ROBO4, LMAN1L, SLC17A2, PLOD3, ICAM2, EGFL7, CELA1, TGM2, BRWD1, SLFN11, ZNF660, C5AR1, DHDDS, ZMYND12, DHRS9, OR13D1, COL5A3, PRAMEF26, UBA2, LCP2, CCR8, ZNF688,
ITIH3, NLRC4, APOBR, PSME3, SIPA1L2, CHAMP1, H2AP, GFRA4, CLEC2D, RNF182, APBA3, SNTG2, NR1H4, GGT5, CD70, SP8, ZNF341, GCLC, GPR61, NT5C1B-RDH14, ZNF805, DMAP1, NR1I3, MATCAP2, ANKFN1,
RTF2, ERI3, FAM241A, ABCC1, DEFA3, YIF1B, OR10R2, MARCHF5, MCCC2, FITM1, FBXO47, PLIN4, PPIA, TLK2, MYL5, OR5AN1, TMEM176B, TRPV1, LRRC17, TRAPPC8, PLA2G2C, ZMYM1, ZMYM6, ADH7, SPATA17,
CELSR3, EIF3M, RGS2, CA13, FFAR2, UMOD, SMTNL1, IFITM3, KIF22, MCOLN1, MGST2, CD28, CD46, USP44, BCL2L15, CPZ, COX4I1, CFL2, RNF10, MEX3C, SENP2, TMX4, NOX5, DECR2, DHRS7,
TET2, THOC5, BTNL9, UBE3C, IL9R, EPHB1, NDUFAF1, MYC, ITPKA, CC2D2A, DOK7, CHRNA1, PIWIL4, TSNAX-DT, HAT1, BMERB1, CLEC7A, MYO1B, IL4R, TBX19, AGBL3, IGSF22, NBPF19, ZNF316, RNASE10,
FBXO15, LINC02610, GOLGA8B, MYLIP, SYT8, MDFIC, SOAT1, LTBP1, MMP13, ZNG1E, PPP1R13L, POLR1G, PIK3AP1, ZNF419, SLC71A2, MORC3, ZNF443, CALCOCO1, SPINK4, SP7, PLEKHB2, TMEM236, CEP295, HHLA1, SQOR,
CHD4, CFB, TRPC6, LASP1NB, NPIPA2, AGGF1, AREG, GPR132, RPL23A, CARD16, SNIP1, LITAFD, ELMOD2, PGAP4, MVK, SLC6A19, RBMXL3, UBTFL1, ZNF273, TIPRL, MAEA, RAD54L, TAF7, CHMP2A, TMX1,
APOC2, KCTD11, TSR3, GNPTG, FCRLA, DTX2, GGPS1, MADD, PPP1R9B, ZP4, CDPF1, DNAJC8, OR8S1, PRR13, MBD5, CNGB1, FABP7, SPATS2L, TAF6, VCPKMT, MAIP1, SSU72L1, CTIF, PDCD5, SPMIP10,
RAD50, KLHL7, PPDPFL, DRD1, KIF20B, PNKD, TNFSF12, LARP7, N4BP2, PIRT, DPT, FANCB, MOSPD2, CFC1, IL5, OPTN, IL17B, LBR, SEC23A, ALG14, OR2T4, MS4A5, DISP1, MLH3, ARHGAP33,
SCGB2A2, TMEM100, BCS1L, ICE1, SPATA19, TOMM40L, ELK4, TMEM254, CPQ, GPR160, COX4I2, NFAM1, MAGEB10, CAND1, DHX38, ODF2, NPRL3, OR8B12, PUM3, CCDC80, AP3M2, MAPK14, VCX3A, MIA, CCDC160,
CD74, PDCD6, HACE1, KRTAP10-11, CFHR2, PHEX, LRIG1, PARD3, SLC16A5, MINDY4, TFR2, CYP3A4, MCTS1, PKMYT1, AIG1, OR14A2, ERO1B, REC8, CYP11B1, ATRN, HSPB1, SLC22A9, LTBP4, SOSTDC1, TSKS,
COPS4, THUMPD2, FCRLB, KLK6, CEP350, SH2D3C, OR6M1, KMT5A, KIF6, NOTCH3, WAPL, APOC4, CDKL1, TSPAN15, TFCP2, R3HCC1L, FKBP11, AGMAT, ZNF671, PLCXD2, SLCO1B1, CTAG1B, SCYGR8, H2BC3, PRDX4,
BSND, IFIT1, ZBTB42, ETFBKMT, KIAA0319, TRIM31, MYBL1, SLC7A9, CCDC152, ODR4, DPF2, TTLL1, IL7R, SLC9B2, CPNE2, TSLIG3C, SPDYE21, FAM217A, VPS11, CD151, ATF7IP, PLA2G12B, ALDH1A3, OR6K3, LONP1,
CHEK1, SEH1L, CHTF18, FRK, ERC2, ZNF790, KRT72, RPUSD1, FFAR3, ANKLE1, PTPRN2, GLOD4, MRM3, RXFP1, MYZAP, DMRTB1, SYNPO2L, ZNF655, SCFD2, P2RY8, THOC7, UBR2, TM9SF4, IFRD2, COX7C,
GALM, SLC35F6, CENPA, TUBGCP3, TREML2, SIRT6, ANKRD24, WLS, TSACC, RNGTT, SKAP2, ZNF749, TRIP10, TNFRSF14, ATXN7, ARL6, SETMAR, HAAO, KIAA1671, KLHL21, SLC13A2, CPT2, GPKOW, IL23A, MTF2,
ATG4C, NXPE1, EHD3, CAPN14, PRIMA1, ARSK, SKIC3, SAA2, TLCD5, ACVR2B, IL10, TMC8, ACOT2, ZMAT5, TMEM63B, ISY1-RAB43, ARMH3, FAM90A10, FAM90A19, ZNF235, HOXA9, NCAPH, OR7C2, CDC42SE2, PATE3,
ERICH2, ZNF536, RPRML, TM4SF20, TM4SF1, AHR, MYDGF, PRPF31, TFPT, APOO, SNX17, CEP290, NUP205, DNAJB6, LUZP1, MMACHC, INSIG1, EDN2, THTPA, CHST11, COXFA4, NPHS1, WDR76, PGPEP1L, MAG,
SLC6A16, UNC5D, ZNF697, CAPN9, HAUS6, KIF2C, MAPDA, TMEM70, GOLGA3, TDO2, MPHOSPH6, SRRT, TAF11L12, GTPBP8, SPESP1-NOX5, OR1E2, RPS13, FAM50B, FGF13, MORF4L1, MBOAT2, ERVK3-1, CDK10, KCNIP1, LDHC,
E2F2, PPAN-P2RY11, ATP6V1C2, ZNF174, ZSCAN32, CDON, FEM1C, RND1, ACACB, KLHDC8A, GOLGA8S, GOLGA8F, SERPIND1, TASOR, CEP295NL, TSLP, HRC, CDK19, RND3, DAZL, GALNTL6, PLA2G3, DNALI1, CTDSPL, MFN2,
ARHGEF18, WFDC3, DNTTIP1, RPH3A, KIAA0753, TXNDC17, LOC105378220, ENTPD6, POLR3F, DZANK1, NCOA6, FUT5, NUDT9, AKR1C8, ADGRG5, RRP12, SH2D6, RNFT1, HEATR3, PRKD2, LAMTOR2, H2BC17, UPRT, TIMMDC1, BIN3,
SLC9A4, MYOZ3, UBA1, TRPC5OS, NOTO, TMEM97, ADCY2, TSNARE1, ZNF114, ZNF112, ASCC1, PSMD13, SIRT3, GNRH2, PINLYP, SULT1C4, OSCAR, NDUFA3, PATJ, MBD4, NDUFC2, NPHP4, NCALD, TIFAB, PNMA3,
AMH, RASGRP3, TNN, SPATA22, RAB8A, BPHL, LCE1F, RTCA, CDK16, GPAT2, GDF2, PPIAL4D, AIM2, RPS23, CYB5R2, BCL2L12, DRD3, WFDC5, PTGDR, IGF2, LARP1, PSMD4, IFNA7, SBDS, DPH2,
NUP88, LCMT1, CCDC126, PLA2G4B, SAP18, ZCCHC8, KCTD21, SIGLEC7, EEF1A1, ATP6V1C1, ASXL1, KIF5A, SLC25A51, CDK5, CHCHD4, BUB3, UNC45A, TMEM234, GCM1, PRELID3A, LRTOMT, LRRC51, CSNK2A2IP, RPL41, ACD,
RANBP1, MAPK4, DDX27, DCANP1, DYNC1I1, CACNA2D3, FAM168A, NT5E, PSMD3, MATCAP1, VNN2, H2AC19, KANSL1, TATDN3, CELA2A, SLC10A2, NOD1, CMA1, ZC2HC1C, TMPRSS15, THPO, PCIF1, GLIS1, TRIM42, HLA-G,
GPRIN2, SLC25A46, DDX52, MAGT1, LSP1, MRPS30, AP2S1, SPEF1, RAB7A, SZRD1, TIMM21, USP11, CLASRP, DDB1, NMRK2, OR10AC1, SGO2, SVOPL, TRAPPC13, SHLD3, CMPK1, CNNM1, TYR, CYP3A5, PPCDC,
OR2F2, ITGA3, ADGRG1, ANKRD36C, MYO18B, OR2B11, POLDIP2, RAPSN, GRHL2, RAB3GAP1, NHLRC3, RBM33, OR7D4, TEX55, IFI35, CRIPTO3, FOXS1, AP1S1, CRIPT, MAGEB6B, RNF43, ZNF774, TUT1, NANOGNB, CLCNKB,
SLC7A5, BLK, TLR10, ABCF2, H2BC6, SLC38A1, SMARCAL1, MT2A, ACTR3C, OR5H15, CHRAC1, ZNF207, PCF11, WRNIP1, P2RX6, MAPKAPK3, PTK7, OR4X2, NLN, TELO2, LBHD1, GNB1L, CDH17, GML, CMTM1,
TMEM267, ANXA2R, KCTD19, LRRC36, TXLNA, TLR6, DDHD2, ISOC2, PEAR1, ATPAF1, CRK, ZNF285, MRPS35, RIMOC1, DAND5, UQCC5, FOXD4L5, GSKIP, COA7, UBC, SPACA5B, GPR20, IRF1, ZNF333, IPO13,
SPATA31F3, IMPA1, GLI3, FAM24B, POT1, ZNF799, OR2T1, ZNF260, FOXR2, P2RY4, KLHL4, GPX8, TULP2, GABPB1, GNA11, MMP2, PPIAP39, EPS8L2, GNPDA1, LRRC63, FUBP3, TTC24, NRSN1, TEX14, IGBP1C,
UCN3, HEPACAM, MRI1, CEACAM6, OR4A47, FKBP1C, ZBTB43, IFI6, KRT23, ROPN1B, UBALD1, ERAL1, CCDC149, PGAM2, LOC100288966, APOBEC3B, EVL, PHRF1, CLRN1, ADORA3, SERPINI1, PDCD10, LCN10, LSM14A, SLC25A15,
PSMD12, NFIX, OR5B2, NACA, FATE1, TSGA13, ANGEL2, PEDS1-UBE2V1, ATP6V0D1, KDELR2, LMBR1L, ZNF700, TOR2A, TGFBRAP1, CSF2RB, TMEM168, TNFSF13B, CARD14, PPM1A, HM13, DNTT, DDIT4L, SCNN1D, ACKR3, COMP,
ZW10, RAB40AL, WAC, PRAMEF2, PCDHGA8, PIGU, SPSB1, LGALS3BP, CALCOCO2, OR6N1, GALNT12, ALDH1A1, TBL1XR1, CCZ1B, ALAS2, MGAT4C, SPATA4, KIF2B, TCN2, PES1, THEMIS, SEPHS2, SLC5A2, PPIAL4G, PPIAL4H,
SERPINB9, KRT86, ZNF155, UQCR10, MMP25, MFNG, SPOUT1, CCL17, ZNF205, TTF2, NUDCD1, SDR39U1, TSPY10, RUNX1, KCNJ15, ZNF543, SPTBN1, SLC67A1, GMIP, ECE1, RPS28, ICAM5, ZNF800, CHML, STX1B,
TMIGD3, IPCEF1, SLITRK5, CLDN17, POLR2F, OR11L1, SYT17, TJP2, COX14, TSLIG1, RBBP4, PPP3R2, SERPINA4, TTC33, ANO5, LPAR3, EGF, DUSP13B, KRT38, GPAT3, ZNF81, OR52H1, CABIN1, SIL1, CLVS2,
ZNF766, RSAD1, PIP5K1A, PIK3CG, E4F1, ISYNA1, NASP, DYSF, CCKAR, SRGAP2, SLCO6A1, KCNJ1, GOLGA6L25, ALKBH4, LRWD1, CALML3, TMSB10, PGC, VRTN, ABCD4, ACOD1, RNASE12, NPIPB12, LRRC72, PRPF38B,
PRAMEF12, ZNF177, CES3, ZFP28, RDH8, R3HDML, ANKRD30B, ATP2A2, GFOD1, NR5A2, SLC25A41, TRHDE, CDIP1, PCDHGA1, CATSPERE, BUB1, ZNF592, RAMP3, IKBKE, HEXIM2, LRRC52, GPR78, OR6Q1, ATAT1, BPNT1,
SLC4A5, NUP35, A2M, MUS81, METAP1, ZNF738, TMSB4X, BARD1, FSD1L, USP17L10, USP20, GPBAR1, TAF11L2, MESP2, AIPL1, DNAJC4, PARP2, CXCL1, RTL8C, SH2B2, FHAD1, CPHXL2, SLC7A3, KPNB1, RPL19,
TCIM, UBA5, AFAP1L1, LAMTOR1, RCOR3, DACT1, NEMF, SLC22A7, CASP14, TUBB, ST8SIA5, RPAP3, CPEB3, HOXD1, ENOX2, DNAH17, OR1C1, MRPL38, OOSP4A, TMEM239, NKX6-1, TRAPPC4, RPS25, CMTM8, OR5A1,
ADAM7, USP17L1, TMEM130, ZSWIM6, SCGN, POLR2J2, POLR2J, EPHA10, HNRNPH3, FIRRM, EIF5AL1, OPHN1, CHADL, RTL3, CYTIP, GATM, AFG2B, PRAMEF15, OR1S1, TGFB1I1, CCR6, SPTSSA, RNF151, NT5C3A, TCEAL4,
RNASE1, TCP11, DHRS11, EIF5B, MFSD6L, IFRD1, DRAXIN, FBL, MCM7, TPRA1, ACADVL, OR4C12, ZNF674, SFTPD, TLX3, DDTL, RHOC, KANK4, ZNF524, MAST2, MRPL50, ZNF566, KRT15, BATF2, ECH1,
OR52W1, SIVA1, RMP64, CEACAM20, PAPSS2, SLC22A24, EP400, CERS1, RPS15A, PP2D1, HHATL, TMEM161A, H2BC21, RAB1B, XPNPEP2, FABP3, ZNF429, PLAAT4, HNRNPM, MAPKAPK2, KCNQ4, HSD17B4, B4GALT7, EPPIN, EPPIN-WFDC6,
RACGAP1, SZT2, MED8, TRIML2, MEI4, RAMACL, NBAS, LRRC46, RBM6, SLC19A2, TERT, ALS2, ZNF229, ZFYVE19, VPS26A, SPNS1, PEPD, SLC35A1, STT3A, IDI2, CYB561, PRP4K, RBMY1J, RBMY1B, MOB2,
WDR31, FCGR2C, CMTR2, GALR3, BEX3, OR9G4, TADA1, MDGA1, CORO1A, PRKCI, FAHD2B, PICK1, THYN1, GLRA1, MGA, ZNF473, VRK3, PPM1H, RAB4A-AS1, APLP2, CCNT1, COL6A3, EXOC3L4, ACTR2, ATP6V1F,
SPIN3, DEFB118, RIPPLY3, TBC1D13, SLC2A7, OLAH, JAGN1, FURIN, MUC16, TMEM150B, SLC7A11, NOL12, RANBP2, PVR, FAM107B, SPANXB1, OR1S2, TMC3, TRAIP, IL12A, CCL3, PAXX, ZBBX, PRTFDC1, LCT,
GAL3ST1, JAML, CDC6, SERPINF1, RAPGEF4, SPZ1, ERGIC3, ZCCHC3, SMCP, NFKBIL1, CADPS, NTPCR, RAB3IL1, ARMC12, KERA, CCT8L2, IL32, ZFP92, LHFPL2, TEX13D, CDK5RAP1, CPA4, RLN3, TINAG, ERMP1,
PAWR, TPCN1, SEC61G, KLHL14, RAB5A, EFHB, EDNRA, PIH1D1, TRIM38, JPH3, MYOM2, DNM1L, FTSJ1, MED18, VPS41, MAGEA10, CLN6, TMEM190, SH3PXD2B, RAB40C, PTPRG, LCN15, RPL21, VPS35L, ADAR,
RMI2, GRXCR1, TPD52, VEZT, DDAH1, MRGPRX3, BCHE, RASL10A, CIMAP2, SLC25A37, BICD1, HDAC9, ZNF559, ZNF559-ZNF177, PCBP4, CBL, DMXL1, RAB43, VGLL3, ZSCAN4, INTS8, RTL9, HAX1, BMPER, HERC5,
IRF8, EIF1AX, APOOL, RPF2, ARHGAP35, NCBP2, NCBP2AS2, MCF2L, OR51B4, RUNX1T1, H1-4, WDR18, SGO1, PALD1, UBE2Z, JAK2, ZNF829, APOD, USP18, ZCCHC12, MRPL10, DHRS3, PHF23, SP2, SDF2,
SUPT6H, ZCCHC18, ARHGEF15, KCTD2, BEST4, PKN3, OAS2, RAMP1, CERS2, CCDC169, ZNF345, CRYM, NPIPB11, PIWIL3, MCF2, TMEM38B, ZNF33A, NAPSA, RGS22, COMMD10, GALNT3, IFFO2, RFX5, SCML4, PTRH2,
CYP11A1, LRRC37A3, IL17RC, CNPY4, ZDHHC18, CATSPERG, ZNF578, SMIM19, ATP6AP1, SPIN2A, IL22, NMUR1, ZNF649, ANKRD18A, DOP1A, TMEM61, LMTK3, RAD23B, BEX5, RAD51, FXYD5, NDUFB6, NRROS, GARIN1A, PCDHA11,
NARS1, DUSP28, SPATA24, CTSF, NADK, CD209, FNDC5, RAD9A, PRDM4, RNF11, EBNA1BP2, GLIS3, FAM170B, PLPP6, PLEKHG2, MOK, TMEM209, LYPD5, ZNF283, ZNF474, ZNF475, GYPE, RIGI, NPIPA3, LAS1L,
TXLNB, GLI2, ASB2, ACTRT2, ZNF705G, HSD17B1, SEMA7A, SLC44A2, DSC3, TFE3, GRIPAP1, GPR18, ALDH3B2, DBI, BLOC1S1, EXO5, OXGR1, QPRT, EZH1, PGM3, ADAT3, SCAMP4, TMEM167B, FUT4, CLIP2,
CASTOR2, PKN2, BLMH, H2BC1, RANGRF, LPIN1, IGFBP6, POP7, TRIB2, NRAS, CTSO, TNFRSF1A, PPIL2, TSSK4, LRRC15, GREP1, MEN1, CATSPERB, SNRNP200, CYP4A11, CAV2, KLHL28, APOA5, ERP27, REPS1,
BANF2, B4GALNT4, CMKLR2, GPAM, PRELID1, PPP1R8, THEMIS2, FNDC9, IFI30, OR2J3, USP48, STARD3, RNPEP, KLHDC7A, KAT5, STX2, SVOP, PLEKHM2, BCAT1, REC114, KCNK5, HDAC11, TNFSF14, PRPS1L1, PDE4D,
STRADB, SRCIN1, PAFAH2, FBXL22, ZNF385C, NIP7, KRTAP4-9, LOC100996750, RHCE, MT1X, WFDC10A, CDR2, VPREB3, SEZ6L, LMNB1, ALDOC, RBFA, USH1C, SNX31, POLR1E, KAZN, RMDN1, CPNE3, GALNT15, TPP2,
ITGA2B, FUT2, RBAK-RBAKDN, WDR11, TCAF1, WNT1, ATP6V0E2, BABAM2, GZMK, NDUFV1, SBSN, PKD1L2, KLF5, CLDN20, EBLN1, ADAD1, P3R3URF, LNCEGFL7OS, KCTD4, TPPP3, MEGF10, CEP152, CTC1, KCNU1, LGALS3,
OR4C45, TFG, RAD21, ZNF814, GDAP2, CDK5RAP3, BLNK, EDDM3B, NXNL1, REG3A, ZNF577, PLEKHG5, RERE, NFKBIB, SSRP1, ACYP2, SCARA5, TMEM237, UBE2W, OR1F1, TOPBP1, TMEM14B, TMEM174, ARHGEF16, PRAG1,
F12, SIRAL2, ZFYVE16, RBM3, TMEM9, CCP110, AARD, BCL2L11, B4GALNT2, PAX4, LIMS1, NPIPB5, SMIM33, PTGIR, PAGE5, CTCFL, SEC14L3, ENPP1, AQP9, AMZ1, GNAT1, MS4A6A, A2ML1, MBNL1, IFT54,
YY1AP1, COG3, TGFBI, CYB5B, DNAAF10, COX11, STXBP4, HMSD, PLAC9, NXPE3, SLC4A3, PLCL1, DYDC2, ZNF23, PQBP1, DLGAP2, ERICH1, HDAC3, RELL2, HMMR, DSG1, TMEM74, NIPSNAP3A, RRP1B, EIF3CL,
PCDH15, PGAP6, OR5K2, GPC2, PPP6R2, WNT2, SETDB2, GAR1, RBSN, SGSM1, CYP2B6, CCL13, ZNF410, MROH2A, CRB3, LOC124905743, IGFL2, RPL36AL, FZD9, ACSBG2, VASH1, CCDC22, JADE1, NUDT1, MRM2,
GPAT4, FAM43B, ANKRD18B, YWHAB, EIF2D, TINCR, CASP1, CHST6, PRCC, ZNF723, LMO7, PPIP5K1, NXPH4, CETN3, TRIM25, MCAM, BORCS5, CX3CR1, SLC25A13, OR8K3, UBAP2, SEC24B, DHRS2, WAS, TRIM13,
IRF6, MYO15B, TRPV3, NOMO3, NOMO1, BLCAP, PSMA1, PDE3B, USB1, F2RL3, NLGN3, CCDC167, MYOCOS, ARMCX2, SGK1, MRPL37, CNTNAP4, DBH, SPEF2, DEFB116, PGPEP1, PPIF, COX8A, GPR32, LAMA4,
SLC25A42, CLEC10A, IQCK, IL13RA1, MSMP, BRPF3, CD79A, MFN1, HERPUD1, BFSP2, NSD2, SNX11, TMEM69, GPBP1L1, PAQR3, CBLL2, MTMR14, PLIN5, SRPK2, AMMECR1, GNG5B, RAD51B, OR4D10, TIMM22, ANGPT4,
ULBP2, PDLIM7, CHST15, SLC35E2B, LYZL4, LAIR2, HSBP1L1, CCNL1, HTR4, ZSCAN5A, MAGOHB, SLC6A2, RPL39, ZNF837, F11R, APH1B, EYA1, VCX2, TRIM65, RBIS, GKN1, ADD2, GSTA5, TPRN, RTN2,
ING3, HECA, NELFCD, LETM2, RPUSD4, SIRAL1, CCL25, OSBPL1A, SNCAIP, FSCN3, INSL3, DDX25, PUS3, COL16A1, HSPA1L, IFT88, OSBPL2, CCDC63, BMP2, SUPT7L, TM6SF2, ABL2, RBM45, TBCB, PTGER1,
TMPRSS11A, ERICH3, CLPTM1, AK7, MPO, GLS2, TRAF4, DNAJC7, MMAB, ZFAND6, CHUK, SLC35G1, MMAA, TEX29, IL17REL, IKZF4, ERAS, MTCL3, OR6S1, HYDIN, SCART1, RPS6KA6, CNPY3, GJA1, ZNF350,
LY6G5C, OR8B8, PNLIPRP3, INKA1, OR1L1, RSPH10B, CDHR4, GP5, OR8D4, SELENOP, KCTD5, SLC24A1, INTS14, PRSS58, TACR1, SLC35F4, ATP5MG, PRNP, SYNGR2, OR13C3, TCEAL6, HERC4, KCNJ13, POM121, TAC4,
VPREB1, PTF1A, ARL4D, ARHGAP29, OR6B1, TMEM202, RSBN1L, NOTCH2, CTSC, RHNO1, TKT, FAM181A, CDY1, CDY2A, SPATA25, ANGPTL8, GATA4, NRP1, ADGRA1, SMAD7, ABHD3, CNTFR, CAMKV, ANGPTL4, ETV2,
CD300LB, PPP2R2A, EEF1E1, KNSTRN, OR14I1, COL4A2, DUSP11, PRPS2, NUDT10, SRP9, IL17RB, OTULINL, CHP2, CCNYL1, RNF125, NECTIN4, ZNF626, TRPM7, RGS1, ZC3H3, SLFNL1, ENTPD1, KCNA1, PSMA5, RINT1,
PHC1, ANGPT2, DDX1, HBZ, TAS2R8, AGAP2, TNNT2, NUP214, TUBB4B, UBR3, ITGAM, NEK9, CTCF, PRLH, PPP1R27, SERP2, GM2A, CLDN5, KREMEN1, ZNF862, SMCO1, ZNF263, SFSWAP, UNC93B1, R3HDM1,
ZC3H11B, MELTF, PLIN2, AOPEP, NPR1, NELL2, CHURC1-FNTB, MORN5, NDUFA8, CSF1, KAZALD1, PCID2, CUL4A, GFM2, NSA2, RGS20, SLC38A6, SLC30A8, WDR64, GPR84, CAMKK2, ANKRD12, TIGD1, EIF4E2, NDC1,
GGTLC1, GET4, TP53INP2, NOSTRIN, CLEC4E, CDH5, ZP3, GOLGA8K, TCEANC, TMPRSS13, BCL2L13, PIGT, KRTAP19-3, STK38L, POPDC3, GPR107, SIRPG, TRAP1, ZNF98, METTL25B, TPRX2, VRK2, TMEM191C, GAL3ST3, ZNF540,
COL9A1, FAM237B, KIR2DS2, CXCL8, TTC9B, SPMIP11, SP4, FYB2, AGAP5, AKT1, CABP7, TPR, SLC52A3, TLR9, TM9SF2, FASTK, PAQR7, TMEM82, CLDN25, HTATIP2, TSPAN10, SOS1, SMIM18, PRKRIP1, ITPRID2,
NABP2, LIPI, PMAIP1, SMG5, TMEM79, CPM, TMEM151A, ARID1A, VPS37B, UBQLNL, MSH2, DKK4, GOLGA6L7, PPP1R16B, TRAPPC6A, ASB13, BTBD16, DGCR6L, KRTAP12-2, ATAD2, NUCB1, CXCL10, DEPTOR, RNF220, PSG8,
ITLN2, EME1, MRPL41, TMPRSS3, INHBC, SIPA1L3, ANP32B, PPP1R14A, SMIM43, NPIPB13, RPTOR, TOR1AIP1, NEIL2, FBLN1, GKAP1, PSMC2, ANKDD1A, TLDC2, MAGEA6, CHIC1, SGPP2, CCDC43, YDJC, TAC3, ZNF322,
CDCA3, ACKR4, SULT1A3, CAPRIN2, DBX1, INPP5B, IRAG2, EEF1AKMT4-ECE2, GZMM, CALR3, CYP27B1, KGD4, STK11IP, SPINK2, ZBP1, CLPTM1L, KIAA1328, S100A5, FANCI, GNG8, ZNF516, MOB3B, SERPINB5, STRA6, SMAP1,
HPRT1, CEP97, XTBD1, RNF32, GJB6, PPP3CC, GPATCH2L, MATN1, GATD3, LMNB2, PALMD, LDB2, STRIP1, GPR34, COA1, CHCHD10, SNX32, OSBPL7, ARSH, TBX10, PYGO2, NFKBID, TAFA4, FAM187B, GRHL3

Set: ZNF143
zinc finger protein 143.  (NCBI Entrez Gene Database, 7702)
Link: https://ncbi.nlm.nih.gov/gene/7702
